Organism: Homo sapiens
Source: Enrichr library BioPlex 2017
Set type: proteins that physically interact with the named protein or belong to its complex
Resource: http://bioplex.hms.harvard.edu/

Genes (24):
- ADAM33 (ADAM metallopeptidase domain 33)
- ATP1B4 (ATPase Na+/K+ transporting family member beta 4)
- CD1E (CD1e molecule)
- CD27 (CD27 molecule)
- CD300E (CD300e molecule)
- CDC50A (cell division cycle 50 P4-ATPase accessory subunit A)
- CDC50B (cell division cycle 50 P4-ATPase accessory subunit B)
- DEFA1 (defensin alpha 1)
- DEFB121 (defensin beta 121)
- GML (glycosylphosphatidylinositol anchored molecule like)
- HTR3A (5-hydroxytryptamine receptor 3A)
- LYPD3 (LY6/PLAUR domain containing 3)
- LYZL2 (lysozyme like 2)
- MUC1 (mucin 1, cell surface associated)
- NRN1 (neuritin 1)
- PTPRK (protein tyrosine phosphatase receptor type K)
- SCGB1D1 (secretoglobin family 1D member 1)
- SCGB1D4 (secretoglobin family 1D member 4)
- SLC22A9 (solute carrier family 22 member 9)
- SPINK4 (serine peptidase inhibitor Kazal type 4)
- ST8SIA4 (ST8 alpha-N-acetyl-neuraminide alpha-2,8-sialyltransferase 4)
- TAFA4 (TAFA chemokine like family member 4)
- TCTN2 (tectonic family member 2)
- TMPRSS11B (transmembrane serine protease 11B)

Gene set: TMEM67
